Gene set: DNA polymerase binding
Species: Homo sapiens
Database: Harmonizome dataset GO Molecular Function Annotations 2025
Description: Interacting selectively and non-covalently with a DNA polymerase. (Gene Ontology, GO_0070182)
Link: http://amigo.geneontology.org/amigo/term/GO:0070182
Set type: molecular function
Association: gene-molecular function associations from curated gene annotations
Measurement: association by literature curation

Genes (21):
FANCD2, NHEJ1, NAT10, RAD51, NABP2, HNRNPA2B1, RTEL1, ACD, POLG2, SMARCA4, PTGES3, PCNA, HMGB1, HSP90AB1, SMG6, CDK2AP1, FANCI, CDT1, LONP1, HSP90AA1, PAXX
